TNNC2 (Homo sapiens): relations recorded in curated interaction databases

TNNC2 interacts with ACTA2 (BioGRID) [PMID 33961781]; ANLN (BioGRID) [PMID 31586073]; ARNT (BioGRID) [PMID 33961781]; ATF7IP (BioGRID) [PMID 33961781]; AURKB (BioGRID) [PMID 31586073]; C20orf141 (BioGRID) [PMID 33961781]; C7orf33 (BioGRID) [PMID 33961781]; C9orf78 (BioGRID) [PMID 33961781]; CALML3 (BioGRID) [PMID 33961781]; CD300C (BioGRID) [PMID 33961781]; CHAMP1 (BioGRID) [PMID 33961781]; CLSPN (BioGRID) [PMID 33961781]; CNPPD1 (BioGRID) [PMID 33961781]; DCAF6 (BioGRID) [PMID 33961781, 36688959]; DNPEP (BioGRID) [PMID 33961781]; DTD1 (BioGRID) [PMID 33961781]; DUX4L9 (IntAct) [PMID 26816005]; ECI2 (BioGRID) [PMID 33961781]; HIRIP3 (BioGRID) [PMID 33961781]; HUS1 (BioGRID) [PMID 33961781]; IQGAP1 (BioGRID) [PMID 33961781]; ITPR2 (BioGRID) [PMID 33961781]; ITPR3 (BioGRID) [PMID 33961781]; ITPRID2 (BioGRID) [PMID 33961781]; KCNAB2 (IntAct/BioGRID) [PMID 28514442, 33961781].
TNNC2 interacts with KIF14 (BioGRID) [PMID 31586073]; KIF20A (BioGRID) [PMID 31586073, 33961781]; KIF23 (BioGRID) [PMID 31586073]; MAML1 (BioGRID) [PMID 33961781]; MAP7D3 (BioGRID) [PMID 33961781]; MECOM (BioGRID) [PMID 33961781]; NEDD8-MDP1 (BioGRID) [PMID 33961781]; NOSIP (IntAct/BioGRID) [PMID 26186194, 28514442, 33961781]; NRIP1 (BioGRID) [PMID 33961781]; PAX6 (BioGRID) [PMID 33961781]; PGAM2 (BioGRID) [PMID 33961781]; PIK3R3 (IntAct/BioGRID) [PMID 25814554]; PML (BioGRID) [PMID 33961781]; POGZ (BioGRID) [PMID 33961781]; PPIL3 (BioGRID) [PMID 33961781]; PRR15 (BioGRID) [PMID 33961781]; RPS6KA4 (BioGRID) [PMID 33961781]; RSPH6A (BioGRID) [PMID 33961781]; SDHD (BioGRID) [PMID 33961781]; SEPHS2 (BioGRID) [PMID 33961781]; SMARCD3 (BioGRID) [PMID 33961781]; SNRPC (BioGRID) [PMID 33961781]; TBC1D1 (IntAct/BioGRID) [PMID 32296183]; TCAF1 (BioGRID) [PMID 33961781]; TMEM131 (BioGRID) [PMID 33961781].
TNNC2 interacts with TMEM186 (BioGRID) [PMID 33961781]; TNIP1 (BioGRID) [PMID 33961781]; TNNI2 (HPRD) [PMID 9560191]; TNNI3 (IntAct/BioGRID) [PMID 25416956, 25910212]; TSPAN33 (BioGRID) [PMID 33961781]; UBB (BioGRID) [PMID 33961781]; UBE2W (BioGRID) [PMID 33961781]; ZBTB21 (BioGRID) [PMID 33961781]; ZNF74 (BioGRID) [PMID 33961781].